Organism: Homo sapiens
Source: Harmonizome dataset HuBMAP ASCT+B Annotations
Set type: cell type
Association: gene-cell type associations from curated genetic association studies
Measurement: association by various assays and literature curation

Genes (15):
- SST (somatostatin)
- TFAP2A (transcription factor AP-2 alpha)
- C1QL1 (complement C1q like 1)
- SATB2 (SATB homeobox 2)
- GAD2 (glutamate decarboxylase 2)
- SYT2 (synaptotagmin 2)
- CHAT (choline O-acetyltransferase)
- C1QL2 (complement C1q like 2)
- TFAP2B (transcription factor AP-2 beta)
- EBF3 (EBF transcription factor 3)
- GAD1 (glutamate decarboxylase 1)
- SLC6A9 (solute carrier family 6 member 9)
- PYGM (glycogen phosphorylase, muscle associated)
- TFAP2C (transcription factor AP-2 gamma)
- TH (tyrosine hydroxylase)

Gene set: Eye_CT3_Amacrine Cell
Link: http://purl.obolibrary.org/obo/CL_0000561
